Organism: Homo sapiens
Source: Enrichr library Rummagene signatures
Set type: gene sets mined from supplementary tables of open-access papers
Resource: https://rummagene.com/

Labelled up (15):
- KDELR1 (KDEL endoplasmic reticulum protein retention receptor 1)
- PRSS23 (serine protease 23)
- COL8A1 (collagen type VIII alpha 1 chain)
- TGIF1 (TGFB induced factor homeobox 1)
- CENPW (centromere protein W)
- GTSE1 (G2 and S-phase expressed 1)
- TULP3 (TUB like protein 3)
- CSPP1 (centrosome and spindle pole associated protein 1)
- TUBA1A (tubulin alpha 1a)
- TFPI (tissue factor pathway inhibitor)
- MARCKS (myristoylated alanine rich protein kinase C substrate)
- TGFB2 (transforming growth factor beta 2)
- FTL (ferritin light chain)
- ID1 (inhibitor of DNA binding 1)
- TKT (transketolase)

Set: PMC10156167-elife-86206-supp4.xlsx-Initial Screen CM TBX5ENH-Up-Regulated Genes
Study: PMC10156167
